# ZNF493

Organism: Homo sapiens
Source: miEAA, NPInter mature

microRNAs (22):
hsa-miR-101-3p hsa-miR-1258 hsa-miR-126-3p hsa-miR-130a-3p hsa-miR-135b-3p hsa-miR-183-3p hsa-miR-200a-3p hsa-miR-200b-3p hsa-miR-216b-5p hsa-miR-23a-3p hsa-miR-23b-3p hsa-miR-296-3p hsa-miR-3185 hsa-miR-338-3p hsa-miR-365a-3p hsa-miR-507 hsa-miR-509-3p hsa-miR-589-3p hsa-miR-629-3p hsa-miR-641 hsa-miR-766-3p hsa-miR-875-3p
